Organism: Homo sapiens
Source: ChEA3 tissue library, heart
Content: genes co-expressed with the factor in samples of this tissue

Co-expressed genes (299):
TMEM185A, TEKT2, MSANTD3-TMEFF1, EEF1G, SYNDIG1L, HNRNPA1, ZNF740, FAR2P3, CCDC183, NSMCE3, ARID3C, INSRR, TENM4, COL9A2, RELN, SPOCK3, NINL, DMBX1, CFC1B, LRP1B, EPOP, HAS2, HHIPL2, RP11-77K12.1, FBN3,
IGSF3, COL25A1, RPLP0, RP11-641D5.1, DSG2, CFC1, LIX1, MACROH2A2, STK26, HAUS1, CHRNA3, KEL, PI4KAP1, MGAT3, NIPSNAP1, CFAP263, HDAC6, NONO, ZBTB12, CRB2, RP11-244E17.1, PCDHA3, TMEM141, BRSK1, ACIN1,
GAD1, LGR4, GSX2, PRTG, HOXB1, ZNF664, BTN1A1, PCDHA2, IFT140, DNAAF2, SERTM2, COL4A5, FGFR3, WNT5A, RBM15B, LGR5, ZNF286A, RP11-478C6.6, RTL5, FGF10, MKS1, GTF2IP4, SCML2, CRACD, GTF3C1,
PBX3, RPS4XP22, RIMBP3C, PLSCR5, ZBTB9, PPP1R26, RP11-1035H13.3, GREB1L, CPSF1, IMPDH2, PLCG1, PARS2, WDR86, EIF3L, ERCC3, PHF6, SETDB1, CRYGN, HDGF, ATXN7L3, SFXN1, TVP23C-CDRT4, ZBBX, CDK5R1, SLC35F3,
ZBTB22, ADAMTS13, ART5, RPS18, ZNF214, ZNF146, PLPP6, CCAR2, TOMM20, ZNF48, HS6ST2, MBTD1, CDH24, CMTM4, RIPPLY1, RP11-22B23.1, RP11-101E3.5, DDB1, RHOBTB3, PBX2, TM6SF2, CNTNAP4, LRRC63, KRT8P8, COL4A6,
LTA4H, PRRC2A, MSH6, GSTZ1, CNTNAP2, CACHD1, PLCH1, FGF8, C14orf39, HESX1, H3C4, NFRKB, ZMYM3, RPS17, ERH, PLLP, PPP2R5D, ZNF334, CDK5RAP3, RCOR2, ARHGAP42, PLXNB1, IGDCC4, CHST10, PI4KAP2,
TIGD4, RPL29, BRINP1, CGB7, PJA1, RBBP4, PIP4K2B, KRT19, TGIF2, GPRIN2, HMGN1, FGFR1, GUCY2D, SLC18A2, CRABP2, LDAH, KDM1A, ABCB11, CLCN5, SIRAL2, SLC16A1, RAD21L1, TMEM167A, E2F5, PAQR8,
EMID1, BTAF1, HNRNPK, HMGN2P17, DNAI1, SCN11A, STPG3, SEPTIN9, RAB11FIP3, GIGYF1, SS18, PIERCE1, RP5-1028K7.3, SKIC2, EHMT2, MBD1, H2AC7, PASK, DUSP8P1, RP11-110J1.2, E2F3, CTD-2561J22.2, ADGRV1, MAGEF1, PHF13,
INAVA, GPRC5C, PKDCC, EML4, ZSCAN12, DSC2, QARS, XKRX, STK36, NT5C3B, IGFBPL1, DGKI, MMS19, SLC35E2B, CELSR3, PSAPL1, RP11-216L13.17, MEIS1, TMEFF1, MRPL45, RP11-359E7.3, NUDT21, RPS2P5, NISCH, RP11-474G23.1,
PSKH2, USP22, ARHGEF4, RECQL5, SDK1, NPFFR2, DNA2, ADM5, PTK7, RPL11, KCNK5, PRRT2, AGER, HAPLN4, SPMIP5, P3H2, LL0XNC01-131B10.2, TMEM135, POLDIP3, GTF2H4, ZBED10P, CDCA7, AC004951.5, CTSV, GALNT12,
ROR2, HS2ST1, NAA40, CYTH2, EEF2, SACM1L, C14orf132, EIF3E, BCL9, CBX8, FZD7, MEX3C, INPPL1, POGK, SSRP1, TCF20, RNF224, VHL, PCDHAC1, PRPF19, SNRNP200, PNMA8A, SACK1H, SEPTIN8, TIGD2,
HOMEZ, BAG6, BLMH, POC1B-GALNT4, ZIK1, EIF4B, HK2, CRKL, RPL26, VMA21, PSD2, USP27X, SOX11, PREX1, PDE1B, RIMS3, LSM14B, PDGFRA, ESPNP, PPAT, RTCB, PABPN1, PCDHA11, CXXC1

Transcription factor: HSFX1 (heat shock transcription factor family, X-linked 1)
